microRNA set: positive regulation of leukocyte adhesion to vascular endothelial cell (GO:1904996)
Species: Rattus norvegicus
Database: miEAA, GO Annotations indirect mature

microRNAs (8):
- rno-miR-141-3p
- rno-miR-351-3p
- rno-miR-208b-3p
- rno-miR-29a-3p
- rno-miR-21-5p
- rno-miR-133a-5p
- rno-miR-146a-5p
- rno-miR-221-5p
